Glia cells, Retina
Mus musculus, singleCellBase

Subtypes: Radial glia cells
Papers: Single-Cell RNA-Seq Analysis of Retinal Development Identififies NFI Factors as Regulating Mitotic Exit and Late-Born Cell Specifification
Tissue: Retina

Markers, PMID 31128945 (2):
- Isl1 (ISL1 transcription factor, LIM/homeodomain)
- ou4f2

Markers, PMID 31128945 (2):
- Isl1 (ISL1 transcription factor, LIM/homeodomain)
- Pou4f2 (POU domain, class 4, transcription factor 2)

Markers, PMID 31128945 (2):
- ou4f2
- Isl1 (ISL1 transcription factor, LIM/homeodomain)

Markers, PMID 31128945 (2):
Isl1 Pou4f2
